# ICI 164384

Organism: Homo sapiens
Source: Harmonizome dataset CTD Gene-Chemical Interactions
Set type: chemical
Association: gene-chemical associations by manual literature curation
Measurement: association by literature curation

Genes (8):
- EGF (epidermal growth factor)
- EGFR (epidermal growth factor receptor)
- ESR1 (estrogen receptor 1)
- ESR2 (estrogen receptor 2)
- MAPK1 (mitogen-activated protein kinase 1)
- MAPK3 (mitogen-activated protein kinase 3)
- PGR (progesterone receptor)
- SIAH2 (siah E3 ubiquitin protein ligase 2)

Link: http://ctdbase.org/detail.go?type=chem&acc=C051781
